Organism: Homo sapiens
Source: Harmonizome dataset GO Molecular Function Annotations 2025
Set type: molecular function
Association: gene-molecular function associations from curated gene annotations
Measurement: association by literature curation

Genes (18):
ABL1, PXDN, SEMA3A, SEMA3B, SEMA3C, SEMA3D, SEMA3E, SEMA3F, SEMA3G, SEMA4A, SEMA4B, SEMA4C, SEMA4D, SEMA4F, SEMA4G, SEMA7A, TAOK2, VEGFA

Gene list: neuropilin binding
Interacting selectively and non-covalently with a member of the neuropilin family. (Gene Ontology, GO_0038191)
Link: http://amigo.geneontology.org/amigo/term/GO:0038191
